Organism: Gallus gallus
Source: miEAA, miRBase Seed family mature

microRNAs (1):
gga-miR-338-3p

microRNA set: CCAGCAU
